Organism: Rattus norvegicus
Source: miEAA, miRBase Seed family mature

microRNAs (1):
rno-miR-221-5p

microRNA set: CCUGGCA
